Organism: Homo sapiens
Source: GenCC gene-disease validity submissions

Genes (5):
- BRAF (B-Raf proto-oncogene, serine/threonine kinase): definitive (autosomal dominant, ClinGen) PMID:16439621 PMID:16474404; supportive (autosomal dominant, Orphanet) PMID:16825433 PMID:20301365
- KRAS (KRas proto-oncogene, GTPase): strong (autosomal dominant, ClinGen) PMID:16474404 PMID:17056636; supportive (autosomal dominant, Orphanet) PMID:16825433 PMID:20301365
- MAP2K1 (mitogen-activated protein kinase kinase 1): definitive (autosomal dominant, ClinGen) PMID:16439621 PMID:17551924; supportive (autosomal dominant, Orphanet) PMID:16825433 PMID:20301365
- MAP2K2 (mitogen-activated protein kinase kinase 2): definitive (autosomal dominant, ClinGen) PMID:16439621 PMID:17366577; supportive (autosomal dominant, Orphanet) PMID:16825433 PMID:20301365
- NRAS (NRAS proto-oncogene, GTPase): limited (autosomal dominant, ClinGen) PMID:23875798 PMID:28594414; strong (autosomal dominant, Genomics England PanelApp) PMID:19775298 PMID:19966803

Shown not to apply (4):
- SOS1 (SOS Ras/Rac guanine nucleotide exchange factor 1): disputed evidence (autosomal dominant, ClinGen) PMID:17143282 PMID:17143285
- RAF1 (Raf-1 proto-oncogene, serine/threonine kinase): disputed evidence (autosomal dominant, ClinGen) PMID:26918529
- PTPN11 (protein tyrosine phosphatase non-receptor type 11): disputed evidence (autosomal dominant, ClinGen) PMID:21063443
- SHOC2 (SHOC2 leucine rich repeat scaffold protein): disputed evidence (autosomal dominant, ClinGen) PMID:20882035

Disease: cardiofaciocutaneous syndrome
Identifier: MONDO:0015280
